Disease: Cowden syndrome 5
Species: Rattus norvegicus
Database: Rat Genome Database disease ontology annotations
Description: A Cowden syndrome that has material basis in heterozygous mutation in the PIK3CA gene on chromosome 3q26.
Identifier: DOID:0081001
Synonyms: Cowden disease 5; CWS5; PIK3CA CONSTITUTIONAL SYNDROME
Parent terms: is a autosomal dominant disease; is a Cowden syndrome
Evidence codes: ISO sequence orthology

Genes annotated directly (1):
- Pik3ca (phosphatidylinositol-4,5-bisphosphate 3-kinase, catalytic subunit alpha): ISO from OMIM; ISO from ClinVar PMID:16822308
